initial mitotic spindle pole body separation
Candida albicans SC5314, Gene Ontology annotations

The release of duplicated mitotic spindle pole bodies (SPBs) that begins with the nucleation of microtubules from each SPB within the nucleus, leading to V-shaped spindle microtubules. Interpolar microtubules that elongate from each pole are interconnected, forming overlapping microtubules. Capturing and antiparallel sliding apart of microtubules promotes the initial separation of the SPB.

Identifier: GO:0000073
Parent terms: is a spindle pole body separation; is a mitotic cell cycle process; part of mitotic spindle formation (spindle phase one); part of mitotic spindle pole body organization
Aspect: biological process
Evidence codes: IBA biological aspect of ancestor; IEA electronic annotation

Genes annotated directly (2):
- KIP1 (Kip1p): involved in, IBA
- NUF2 (kinetochore-associated Ndc80 complex subunit): acts upstream of or within, IEA
